Organism: Mus musculus
Source: Mouse Genome Informatics, Mammalian Phenotype annotations of single-gene genotypes

Genes whose perturbation gives this phenotype (4):
- Nectin3 (nectin cell adhesion molecule 3): Nectin3<tm1Ytk>/Nectin3<tm1Ytk> PMID:21038445
- Nectin1 (nectin cell adhesion molecule 1): Nectin1<tm1Ytk>/Nectin1<tm1Ytk> PMID:21038445
- Fam20a (FAM20A, golgi associated secretory pathway pseudokinase): Fam20a<tm1Lex>/Fam20a<tm1Lex> PMID:22732358
- Enam (enamelin): Enam<tm1.1Jcch>/Enam<+> PMID:18252720

Phenotype: abnormal lower incisor color
anomaly in the color and shading of the lower incisors, which normally presents in shades of white
Identifier: MP:0030138
Synonyms: abnormal lower incisor colour; abnormal mandibular incisor color; abnormal mandibular incisor colour
Parent terms: is a abnormal incisor color
